# histone H3 acetylation (GO:0043966)

Organism: Drosophila melanogaster
Source: FlyEnrichr library GO Biological Process 2018
Set type: genes annotated to a Gene Ontology biological process

Genes (31):
Ada1-1, Ada1-2, Ada2a, Ada2b, Ada3, Atac1, Br140, Brca2, brm, CG10931, chm, EAChm, Eaf6, Elp4, enok, Gcn5, Hcf, Ing5, Kdm5, nej, Nipped-A, PolE4, Sgf29, Spt3, Spt7,
Taf1, Taf10b, Taf12, Taf9, trx, wda
